RAVE complex
Mus musculus, Gene Ontology annotations

A multisubunit complex that in Saccharomyces is composed of three subunits, Rav1p, Rav2p and Skp1p. Acts transiently to catalyze assembly of cytoplasmic V1, with membrane embedded V0 to form the V-ATPase holoenzyme.

Identifier: GO:0043291
Parent terms: is a protein-containing complex; part of cytoplasm
Aspect: cellular component
Evidence codes: IBA biological aspect of ancestor

Genes annotated directly (3):
- Dmxl1 (Dmx-like 1): part of, IBA
- Dmxl2 (Dmx-like 2): part of, IBA
- Rogdi (rogdi homolog): part of, IBA
